NDUFS7 (Homo sapiens): relations recorded in curated interaction databases

NDUFS7 interacts with AARS2 (IntAct/BioGRID) [PMID 28514442, 33961781]; ACAD10 (BioGRID) [PMID 33961781]; ACAD9 (IntAct/BioGRID) [PMID 24344204, 28514442, 32877691, 33961781]; ACOT9 (IntAct/BioGRID) [PMID 28514442]; ACSF2 (BioGRID) [PMID 33961781]; ACSF3 (IntAct/BioGRID) [PMID 28514442, 33961781]; ACSS1 (IntAct/BioGRID) [PMID 28514442, 33961781]; AGPS (BioGRID) [PMID 31536960]; AGR2 (BioGRID) [PMID 30575818]; ALDH6A1 (IntAct/BioGRID) [PMID 24344204]; ALKBH7 (IntAct/BioGRID) [PMID 28514442, 33961781]; ANKRD34C (BioGRID) [PMID 31536960]; APOE (BioGRID) [PMID 31536960]; APOO (BioGRID) [PMID 32877691]; ARMCX3 (BioGRID) [PMID 31536960]; ARRB2 (IntAct/HPRD) [PMID 16169070]; ASPH (BioGRID) [PMID 31536960]; ATP2A2 (BioGRID) [PMID 31536960]; ATP5F1B (BioGRID) [PMID 31536960]; ATP5F1C (BioGRID) [PMID 31536960]; ATP5PB (BioGRID) [PMID 22939629]; ATP6V1A (BioGRID) [PMID 31536960]; ATP6V1B2 (BioGRID) [PMID 31536960]; ATP6V1E1 (BioGRID) [PMID 31536960]; ATPAF1 (IntAct/BioGRID) [PMID 28514442].
NDUFS7 interacts with AUH (BioGRID) [PMID 32877691]; AURKAIP1 (IntAct/BioGRID) [PMID 29568061]; BCKDHA (BioGRID) [PMID 31536960, 33961781]; BCKDK (BioGRID) [PMID 33961781]; BCS1L (IntAct/BioGRID) [PMID 28514442, 33961781]; BRD4 (BioGRID) [PMID 31239290]; BRPF3 (BioGRID) [PMID 31753913]; BSG (BioGRID) [PMID 34709727]; C15orf48 (BioGRID) [PMID 27499296]; C1QBP (BioGRID) [PMID 32877691]; C8orf82 (BioGRID) [PMID 32877691]; CANX (BioGRID) [PMID 31536960]; CCDC90B (BioGRID) [PMID 32877691]; CCNF (BioGRID) [PMID 36114006]; CD55 (BioGRID) [PMID 22939629]; CDK5RAP1 (BioGRID) [PMID 33961781]; CFTR (IntAct) [PMID 36012204]; CHCHD1 (BioGRID) [PMID 32877691]; CHDH (IntAct/BioGRID) [PMID 28514442, 33961781]; CINP (BioGRID) [PMID 33961781]; CLPP (BioGRID) [PMID 31056398, 32628020]; COA3 (BioGRID) [PMID 31536960]; COQ9 (BioGRID) [PMID 27499296]; CORO1C (BioGRID) [PMID 31536960]; COX14 (IntAct/BioGRID) [PMID 29568061].
NDUFS7 interacts with COX15 (BioGRID) [PMID 32877691]; COX4I1 (BioGRID) [PMID 31536960, 34079125]; COX6C (BioGRID) [PMID 31536960]; COX7A2 (BioGRID) [PMID 31536960]; COX7A2L (BioGRID) [PMID 31536960]; COX7C (BioGRID) [PMID 31536960]; CPS1 (IntAct/BioGRID) [PMID 28514442, 33961781]; CPT1A (BioGRID) [PMID 31536960]; CRAT (BioGRID) [PMID 33961781]; CRYZ (BioGRID) [PMID 32877691]; CS (BioGRID) [PMID 32877691]; CUL3 (BioGRID) [PMID 35563538]; CYC1 (BioGRID) [PMID 31536960]; CYP24A1 (BioGRID) [PMID 33961781]; DARS2 (BioGRID) [PMID 33961781]; DDRGK1 (BioGRID) [PMID 32807901]; DDX28 (BioGRID) [PMID 32877691]; DNAJA3 (BioGRID) [PMID 22939629, 33957083]; DNAJC11 (BioGRID) [PMID 31536960]; DNAJC15 (BioGRID) [PMID 33957083]; DNAJC19 (BioGRID) [PMID 33957083]; DNAJC28 (BioGRID) [PMID 33957083]; DNAJC30 (BioGRID) [PMID 33957083, 33961781]; E2F4 (BioGRID) [PMID 35253629]; ECSIT (IntAct/BioGRID) [PMID 28514442, 33961781].
NDUFS7 interacts with EEF2 (BioGRID) [PMID 31536960]; EGLN3 (BioGRID) [PMID 26972000]; ELAC2 (BioGRID) [PMID 33961781]; EMC2 (BioGRID) [PMID 31536960]; EMC4 (BioGRID) [PMID 31536960]; EMC8 (BioGRID) [PMID 31536960]; ENO2 (IntAct/BioGRID/HPRD) [PMID 16169070]; ESR1 (IntAct/BioGRID) [PMID 31527615]; ESR2 (BioGRID) [PMID 29509190]; ETHE1 (IntAct/BioGRID) [PMID 24344204]; EXD2 (BioGRID) [PMID 32877691]; EZH2 (BioGRID) [PMID 36517590]; FAM3C (BioGRID) [PMID 22939629]; FASTKD2 (BioGRID) [PMID 32877691]; FASTKD3 (BioGRID) [PMID 32877691]; FASTKD5 (BioGRID) [PMID 32877691]; FBXO6 (BioGRID) [PMID 22268729]; FECH (BioGRID) [PMID 33961781]; FTL (BioGRID) [PMID 33961781]; GATD3 (BioGRID) [PMID 32877691]; GFM1 (IntAct/BioGRID) [PMID 28514442, 32877691, 33961781]; GFM2 (IntAct/BioGRID) [PMID 28514442, 32877691, 33961781]; GLS (IntAct/BioGRID) [PMID 28514442, 33961781]; GPRASP2 (BioGRID) [PMID 24778252]; GRSF1 (BioGRID) [PMID 29395067, 32877691].
NDUFS7 interacts with HADHA (BioGRID) [PMID 31536960]; HADHB (BioGRID) [PMID 31536960]; HARS2 (IntAct/BioGRID) [PMID 28514442, 33961781]; HDAC1 (BioGRID) [PMID 34709266]; HDHD5 (BioGRID) [PMID 33961781]; HEMK1 (IntAct/BioGRID) [PMID 28514442, 33961781]; HINT2 (BioGRID) [PMID 32877691]; HMOX2 (BioGRID) [PMID 31536960]; HNRNPL (BioGRID) [PMID 28611215]; HSCB (IntAct/BioGRID) [PMID 28380382, 33957083]; HSP90B1 (BioGRID) [PMID 31536960]; HSPA9 (BioGRID) [PMID 33957083]; HSPD1 (IntAct/BioGRID) [PMID 28514442, 29568061, 33961781]; IARS2 (IntAct/BioGRID) [PMID 28514442, 33961781]; IMMP1L (IntAct/BioGRID) [PMID 31617661]; IMMP2L (IntAct/BioGRID) [PMID 31617661]; IMPDH1 (BioGRID) [PMID 33961781]; INS (BioGRID) [PMID 32457219]; INTS1 (IntAct/BioGRID) [PMID 28514442, 33961781]; IPO13 (IntAct/BioGRID) [PMID 28514442]; IREB2 (BioGRID) [PMID 33393230]; ITFG1 (BioGRID) [PMID 25437307]; JPH3 (IntAct) [PMID 32814053]; KDM1A (BioGRID) [PMID 34709266]; KIF20A (BioGRID) [PMID 31586073].
NDUFS7 interacts with LARS2 (IntAct/BioGRID) [PMID 28514442, 33961781]; LMBR1L (BioGRID) [PMID 31073040]; LONP1 (IntAct/BioGRID) [PMID 24344204, 28514442, 31536960, 32877691, 33961781]; LRPPRC (BioGRID) [PMID 31536960, 32877691]; LRRC59 (BioGRID) [PMID 31536960]; LRRK2 (IntAct) [PMID 31046837]; MARS2 (IntAct/BioGRID) [PMID 28514442, 33961781]; MCCC1 (IntAct/BioGRID) [PMID 28514442, 33961781]; MCCC2 (BioGRID) [PMID 33961781]; MCU (BioGRID) [PMID 32877691]; MCUB (BioGRID) [PMID 32877691]; MCUR1 (BioGRID) [PMID 32877691]; MDH2 (BioGRID) [PMID 32877691]; METTL15 (BioGRID) [PMID 32877691]; METTL17 (BioGRID) [PMID 32877691]; MGST3 (IntAct/BioGRID) [PMID 29568061, 31536960]; MMADHC (IntAct/BioGRID) [PMID 28514442, 33961781]; MPV17 (BioGRID) [PMID 22939629]; MRM1 (BioGRID) [PMID 29568061]; MRPL11 (BioGRID) [PMID 32877691]; MRPL58 (BioGRID) [PMID 32877691]; MRPS12 (BioGRID) [PMID 32877691]; MRPS26 (BioGRID) [PMID 32877691]; MRRF (BioGRID) [PMID 32877691]; MT-CO2 (BioGRID) [PMID 31536960].
NDUFS7 interacts with MT-ND1 (IntAct/HPRD) [PMID 11418099, 19688755]; MT-ND4 (IntAct/BioGRID) [PMID 19688755, 28514442, 33961781]; MT-ND5 (IntAct/BioGRID) [PMID 28514442, 33961781]; MTCH1 (BioGRID) [PMID 32877691]; MTCH2 (BioGRID) [PMID 31536960]; MTERF3 (BioGRID) [PMID 32877691]; MTG2 (BioGRID) [PMID 32877691]; MTHFD1L (BioGRID) [PMID 33961781]; MTIF2 (IntAct/BioGRID) [PMID 28514442, 32877691, 33961781]; MTIF3 (BioGRID) [PMID 32877691]; MTNAP1 (BioGRID) [PMID 32877691]; MTO1 (BioGRID) [PMID 33961781]; MTRES1 (BioGRID) [PMID 32877691]; MTRF1 (BioGRID) [PMID 32877691]; MTRF1L (BioGRID) [PMID 32877691]; MTRFR (BioGRID) [PMID 32877691]; NARS2 (IntAct/BioGRID) [PMID 28514442, 33961781]; NDUFA1 (BioGRID) [PMID 33961781]; NDUFA10 (IntAct/BioGRID) [PMID 19688755, 33961781]; NDUFA11 (IntAct/BioGRID) [PMID 19688755, 24344204]; NDUFA12 (IntAct/BioGRID) [PMID 19688755, 24344204, 28514442, 33961781]; NDUFA13 (IntAct/BioGRID) [PMID 19688755, 24344204, 28514442, 33961781]; NDUFA2 (IntAct/BioGRID) [PMID 19688755, 33961781]; NDUFA4 (IntAct/BioGRID) [PMID 19688755, 27499296, 31536960]; NDUFA5 (IntAct/BioGRID) [PMID 19688755, 24344204, 33961781].
NDUFS7 interacts with NDUFA6 (IntAct/BioGRID) [PMID 12611891, 19688755, 33961781]; NDUFA7 (IntAct/BioGRID) [PMID 19688755, 28514442, 33961781]; NDUFA8 (IntAct/BioGRID) [PMID 19688755, 26186194, 28514442]; NDUFA9 (IntAct/BioGRID) [PMID 19688755, 24344204, 31536960, 33961781]; NDUFAF1 (IntAct/BioGRID) [PMID 17557076, 28514442, 33961781]; NDUFAF3 (IntAct/BioGRID) [PMID 24344204, 33961781]; NDUFAF4 (IntAct/BioGRID) [PMID 24344204, 27499296, 28514442, 33961781]; NDUFAF5 (IntAct/BioGRID) [PMID 24344204, 28514442, 33961781]; NDUFAF7 (IntAct/BioGRID) [PMID 28514442, 33961781]; NDUFB10 (IntAct/BioGRID) [PMID 19688755, 22939629]; NDUFB11 (IntAct/BioGRID) [PMID 19688755, 28514442, 33961781]; NDUFB3 (IntAct/BioGRID) [PMID 19688755, 28514442, 33961781]; NDUFB5 (IntAct/BioGRID) [PMID 19688755, 22939629, 28514442, 33961781]; NDUFB6 (IntAct/BioGRID) [PMID 28514442]; NDUFB7 (IntAct/BioGRID) [PMID 19688755, 28514442, 33961781]; NDUFB8 (IntAct/BioGRID) [PMID 19688755, 28514442, 31536960, 33961781]; NDUFB9 (IntAct/BioGRID) [PMID 19688755, 28514442, 33961781]; NDUFC2 (IntAct/BioGRID) [PMID 19688755, 28514442, 33961781]; NDUFS1 (IntAct/BioGRID) [PMID 19688755, 22939629, 24344204, 31536960, 33961781]; NDUFS2 (IntAct/BioGRID) [PMID 19688755, 22939629, 24344204, 33961781]; NDUFS3 (IntAct/BioGRID) [PMID 19688755, 22939629, 24344204, 26186194, 27499296, 28514442 and 2 more]; NDUFS4 (IntAct/BioGRID) [PMID 19688755, 22939629, 28514442, 33961781]; NDUFS5 (IntAct/BioGRID) [PMID 19688755, 24344204, 31536960, 33961781]; NDUFS6 (IntAct/BioGRID) [PMID 19688755, 22939629, 28514442, 33961781]; NDUFS8 (IntAct/BioGRID) [PMID 19688755, 22939629, 24344204, 28514442, 31536960, 33961781].
NDUFS7 interacts with NDUFV1 (IntAct/BioGRID) [PMID 19688755, 22939629, 28514442, 31536960, 33961781]; NDUFV2 (IntAct/BioGRID) [PMID 19688755, 22939629, 31536960, 33961781]; NDUFV3 (IntAct/BioGRID) [PMID 19688755, 28514442, 33961781]; NGRN (BioGRID) [PMID 32877691]; NNT (IntAct/BioGRID) [PMID 28514442, 31536960, 33961781]; NQO1 (IntAct/BioGRID) [PMID 24344204]; NR2C2 (BioGRID) [PMID 30463901]; NR2F6 (BioGRID) [PMID 33961781]; NRP1 (BioGRID) [PMID 34709727]; NSUN4 (BioGRID) [PMID 33961781]; NT5DC2 (BioGRID) [PMID 33961781]; NT5DC3 (BioGRID) [PMID 33961781]; NUDT19 (BioGRID) [PMID 33961781]; OTC (BioGRID) [PMID 32877691]; P4HA1 (BioGRID) [PMID 31536960]; PARL (IntAct/BioGRID) [PMID 31617661]; PARS2 (BioGRID) [PMID 33961781]; PCBP1 (BioGRID) [PMID 27684187]; PCCA (BioGRID) [PMID 33961781]; PCCB (BioGRID) [PMID 31536960, 33961781]; PDHA1 (BioGRID) [PMID 31536960, 34079125]; PDHB (BioGRID) [PMID 31536960]; PDK1 (IntAct/BioGRID) [PMID 28514442, 29568061, 33961781]; PDK3 (IntAct/BioGRID) [PMID 28514442, 33961781]; PDP2 (IntAct/BioGRID) [PMID 28514442, 33961781].
NDUFS7 interacts with PDPR (IntAct/BioGRID) [PMID 28514442, 33961781]; PHB1 (BioGRID) [PMID 27025967, 31536960]; PHB2 (BioGRID) [PMID 31536960]; PHF21A (BioGRID) [PMID 34709266]; PITRM1 (BioGRID) [PMID 33961781]; PJA2 (BioGRID) [PMID 35918402]; PLEKHA4 (BioGRID) [PMID 31091453]; PMPCA (BioGRID) [PMID 32877691]; PMPCB (BioGRID) [PMID 32877691]; POLG (IntAct/BioGRID) [PMID 28514442, 33961781]; POR (BioGRID) [PMID 31536960]; POU5F1 (BioGRID) [PMID 26687479]; PPOX (IntAct/BioGRID) [PMID 28514442, 33961781]; PREPL (BioGRID) [PMID 33961781]; PRKN (BioGRID) [PMID 35256949]; PRORP (IntAct/BioGRID) [PMID 28514442, 33961781]; PSEN1 (IntAct) [PMID 25893612]; PUS1 (BioGRID) [PMID 33961781]; RAB5IF (BioGRID) [PMID 31536960]; RCN2 (BioGRID) [PMID 31536960]; RHOG (BioGRID) [PMID 31871319]; RHOT2 (BioGRID) [PMID 22939629]; RIOX1 (IntAct/BioGRID) [PMID 24981860]; RMND1 (BioGRID) [PMID 32877691]; RNF123 (BioGRID) [PMID 29676528].
NDUFS7 interacts with RPUSD3 (BioGRID) [PMID 32877691]; RPUSD4 (BioGRID) [PMID 32877691]; RSAD1 (BioGRID) [PMID 33961781]; SARDH (BioGRID) [PMID 33961781]; SARS2 (BioGRID) [PMID 33961781]; SCCPDH (BioGRID) [PMID 31536960]; SCO1 (IntAct/BioGRID) [PMID 24344204, 29568061]; SIRT3 (IntAct/BioGRID) [PMID 28514442, 33961781]; SLC25A13 (BioGRID) [PMID 31536960]; SLC25A51 (BioGRID) [PMID 32877691]; SLIRP (BioGRID) [PMID 32877691]; SPRTN (BioGRID) [PMID 33567341]; SSBP1 (BioGRID) [PMID 32877691]; SURF1 (BioGRID) [PMID 32877691]; TACO1 (BioGRID) [PMID 32877691]; TARS2 (BioGRID) [PMID 33961781]; TBRG4 (BioGRID) [PMID 32877691]; TEFM (BioGRID) [PMID 32877691]; TFAM (BioGRID) [PMID 31536960, 32877691]; TIMMDC1 (IntAct/BioGRID) [PMID 24344204, 33961781]; TMEM192 (BioGRID) [PMID 33545068]; TMEM70 (BioGRID) [PMID 32877691]; TMLHE (BioGRID) [PMID 33961781]; TMPRSS4 (BioGRID) [PMID 34709727]; TOMM22 (BioGRID) [PMID 31536960].
NDUFS7 interacts with TOMM40 (BioGRID) [PMID 31536960]; TOMM5 (BioGRID) [PMID 31536960]; TPP1 (BioGRID) [PMID 31536960]; TRIM25 (BioGRID) [PMID 29117863]; TRMT2B (IntAct/BioGRID) [PMID 28514442, 33961781]; TRMT61B (IntAct/BioGRID) [PMID 29568061]; TRUB2 (BioGRID) [PMID 32877691]; TSFM (BioGRID) [PMID 32877691]; TUFM (BioGRID) [PMID 31536960, 32877691]; UQCRC1 (BioGRID) [PMID 31536960]; UQCRC2 (BioGRID) [PMID 31536960]; UQCRH (BioGRID) [PMID 31536960]; UQCRQ (BioGRID) [PMID 31536960]; VARS2 (IntAct/BioGRID) [PMID 28514442, 33961781]; VCP (BioGRID) [PMID 31536960]; VDAC2 (BioGRID) [PMID 31536960]; VDAC3 (BioGRID) [PMID 31536960]; VWA8 (BioGRID) [PMID 32877691]; ZNF782 (BioGRID) [PMID 31536960]; ZNG1A (BioGRID) [PMID 33961781].
NDUFS7 is affected by FAD (IntAct) [PMID 14681455, 16756485, 16828051, 24344204, 30030361]; FMN(3-) (IntAct) [PMID 14681455, 16756485, 16828051, 24344204, 30030361]; Fe2S2 iron-sulfur cluster (IntAct) [PMID 14681455, 16756485, 16828051, 24344204, 30030361]; Fe4S4 iron-sulfur cluster (IntAct) [PMID 14681455, 16756485, 16828051, 24344204, 30030361]; iron-sulfur cluster (IntAct) [PMID 14681455, 16756485, 16828051, 24344204, 30030361].
NDUFS7 is in a complex with MT-ND1 (IntAct/CORUM) [PMID 12611891, 12941961, 14681455, 16756485, 16828051, 17557076 and 2 more]; MT-ND2 (IntAct/CORUM) [PMID 12611891, 14681455, 16756485, 16828051, 24344204, 30030361]; MT-ND3 (IntAct/CORUM) [PMID 12611891, 14681455, 16756485, 16828051, 24344204, 30030361]; MT-ND4 (IntAct) [PMID 14681455, 16756485, 16828051, 24344204, 30030361]; MT-ND4L (IntAct/CORUM) [PMID 12611891, 14681455, 16756485, 16828051, 24344204, 30030361]; MT-ND5 (IntAct/CORUM) [PMID 12611891, 14681455, 16756485, 16828051, 24344204, 30030361]; MT-ND6 (IntAct/CORUM) [PMID 12611891, 14681455, 16756485, 16828051, 24344204, 30030361]; NDUFA1 (IntAct/CORUM) [PMID 12611891, 14681455, 16756485, 16828051, 24344204, 30030361]; NDUFA10 (IntAct/CORUM) [PMID 12611891, 14681455, 16756485, 16828051, 17438127, 24344204 and 1 more]; NDUFA11 (IntAct/CORUM) [PMID 12611891, 14681455, 15317750, 16756485, 16828051, 24344204 and 1 more]; NDUFA12 (IntAct/CORUM) [PMID 12611891, 14681455, 15317750, 16756485, 16828051, 24344204 and 1 more]; NDUFA13 (IntAct/CORUM) [PMID 12611891, 14681455, 15317750, 16756485, 16828051, 24344204 and 1 more]; NDUFA2 (IntAct/CORUM) [PMID 12611891, 12941961, 14681455, 15317750, 16756485, 16828051 and 2 more]; NDUFA3 (IntAct/CORUM) [PMID 12611891, 14681455, 16756485, 16828051, 24344204, 30030361]; NDUFA4 (CORUM) [PMID 12611891]; NDUFA5 (IntAct/CORUM) [PMID 12611891, 14681455, 15317750, 16756485, 16828051, 24344204 and 1 more]; NDUFA6 (IntAct/CORUM) [PMID 12611891, 12941961, 14681455, 16756485, 16828051, 17557076 and 2 more]; NDUFA7 (IntAct/CORUM) [PMID 12611891, 14681455, 15317750, 16756485, 16828051, 24344204 and 1 more]; NDUFA8 (IntAct/CORUM) [PMID 12611891, 14681455, 16756485, 16828051, 24344204, 30030361]; NDUFA9 (IntAct/CORUM) [PMID 12611891, 12941961, 14681455, 16756485, 16828051, 17438127 and 3 more]; NDUFAB1 (IntAct/CORUM) [PMID 12611891, 14681455, 16756485, 16828051, 24344204, 30030361]; NDUFAF1 (CORUM) [PMID 17557076]; NDUFB1 (IntAct/CORUM) [PMID 12611891, 14681455, 16756485, 16828051, 24344204, 30030361]; NDUFB10 (IntAct/CORUM) [PMID 12611891, 14681455, 16756485, 16828051, 24344204, 30030361]; NDUFB11 (IntAct/CORUM) [PMID 12611891, 14681455, 16756485, 16828051, 24344204, 30030361].
NDUFS7 is in a complex with NDUFB2 (IntAct/CORUM) [PMID 12611891, 14681455, 16756485, 16828051, 24344204, 30030361]; NDUFB3 (IntAct/CORUM) [PMID 12611891, 14681455, 16756485, 16828051, 24344204, 30030361]; NDUFB4 (IntAct/CORUM) [PMID 12611891, 14681455, 16756485, 16828051, 24344204, 30030361]; NDUFB5 (IntAct/CORUM) [PMID 12611891, 14681455, 16756485, 16828051, 24344204, 30030361]; NDUFB6 (IntAct/CORUM) [PMID 12611891, 12941961, 14681455, 16756485, 16828051, 17557076 and 2 more]; NDUFB7 (IntAct/CORUM) [PMID 12611891, 14681455, 16756485, 16828051, 24344204, 30030361]; NDUFB8 (IntAct/CORUM) [PMID 12611891, 14681455, 16756485, 16828051, 17438127, 24344204 and 1 more]; NDUFB9 (IntAct/CORUM) [PMID 12611891, 14681455, 16756485, 16828051, 24344204, 30030361]; NDUFC1 (IntAct/CORUM) [PMID 12611891, 14681455, 16756485, 16828051, 24344204, 30030361]; NDUFC2 (IntAct/CORUM) [PMID 12611891, 14681455, 16756485, 16828051, 24344204, 30030361]; NDUFS1 (IntAct/CORUM) [PMID 12611891, 14681455, 15317750, 16756485, 16828051, 17438127 and 2 more]; NDUFS2 (IntAct/CORUM) [PMID 12611891, 12941961, 14681455, 15317750, 16756485, 16828051 and 3 more]; NDUFS3 (IntAct/CORUM) [PMID 12611891, 12941961, 14681455, 15317750, 16756485, 16828051 and 3 more]; NDUFS4 (IntAct/CORUM) [PMID 12611891, 12941961, 14681455, 15317750, 16756485, 16828051 and 3 more]; NDUFS5 (IntAct/CORUM) [PMID 12611891, 12941961, 14681455, 16756485, 16828051, 24344204 and 1 more]; NDUFS6 (IntAct/CORUM) [PMID 12611891, 14681455, 15317750, 16756485, 16828051, 17438127 and 2 more]; NDUFS8 (IntAct/CORUM) [PMID 12611891, 14681455, 15317750, 16756485, 16828051, 24344204 and 1 more]; NDUFV1 (IntAct/CORUM) [PMID 12611891, 14681455, 15317750, 16756485, 16828051, 17438127 and 2 more]; NDUFV2 (IntAct/CORUM) [PMID 12611891, 12941961, 14681455, 15317750, 16756485, 16828051 and 3 more]; NDUFV3 (IntAct/CORUM) [PMID 12611891, 14681455, 15317750, 16756485, 16828051, 17438127 and 2 more].